Organism: Mus musculus
Source: Mouse Genome Informatics, Mammalian Phenotype annotations of single-gene genotypes

Genes whose perturbation gives this phenotype (4):
- Rnf43 (ring finger protein 43): Rnf43<em1Mage>/Rnf43<em1Mage> PMID:30380024; Rnf43<em2Mage>/Rnf43<em2Mage> PMID:30380024
- Ctsd (cathepsin D): Ctsd<m1J>/Ctsd<m1J>
- Nos1 (nitric oxide synthase 1, neuronal): Nos1<tm1Plh>/Nos1<tm1Plh> PMID:7505721
- Atp4a (ATPase, H+/K+ exchanging, gastric, alpha polypeptide): Atp4a<tm1.1Ocalv>/Atp4a<tm1.1Ocalv> PMID:27491072

Further genes annotated to more specific terms (73):
- Ccpg1 (cell cycle progression 1)
- Bhlha15 (basic helix-loop-helix family, member a15)
- Wipf1 (WAS/WASL interacting protein family, member 1)
- Cckbr (cholecystokinin B receptor)
- Dcn (decorin)
- Slc26a9 (solute carrier family 26, member 9)
- Iqgap1 (IQ motif containing GTPase activating protein 1)
- Plg (plasminogen)
- Hrh2 (histamine receptor H2)
- Cybb (cytochrome b-245, beta polypeptide)
- Ppt2 (palmitoyl-protein thioesterase 2)
- Cldn18 (claudin 18)
- Gata3 (GATA binding protein 3)
- Kl (klotho)
- Ca2 (carbonic anhydrase 2)
- Tgfb1 (transforming growth factor, beta 1)
- Thbs1 (thrombospondin 1)
- Atp2a2 (ATPase, Ca++ transporting, cardiac muscle, slow twitch 2)
- Snx10 (sorting nexin 10)
- Cyld (CYLD lysine 63 deubiquitinase)
- Keap1 (kelch-like ECH-associated protein 1)
- Foxl1 (forkhead box L1)
- Ca9 (carbonic anhydrase 9)
- Cntn1 (contactin 1)
- Ttc7 (tetratricopeptide repeat domain 7)
- Erbb3 (erb-b2 receptor tyrosine kinase 3)
- Cep135 (centrosomal protein 135)
- Hnf1a (HNF1 homeobox A)
- Pgc (progastricsin (pepsinogen C))
- Slc4a2 (solute carrier family 4 (anion exchanger), member 2)
- Nkx6-3 (NK6 homeobox 3)
- Nfkb2 (nuclear factor of kappa light polypeptide gene enhancer in B cells 2, p49/p100)
- Kcne2 (potassium voltage-gated channel, Isk-related subfamily, gene 2)
- Krt4 (keratin 4)
- Sharpin (SHANK-associated RH domain interacting protein)
- Sec23b (SEC23 homolog B, COPII coat complex component)
- Aire (autoimmune regulator)
- Tff2 (trefoil factor 2 (spasmolytic protein 1))
- Shh (sonic hedgehog signaling molecule)
- Trp63 (transformation related protein 63)
- Slc9a2 (solute carrier family 9 (sodium/hydrogen exchanger), member 2)
- Il6st (interleukin 6 signal transducer)
- Runx3 (runt related transcription factor 3)
- Vsig1 (V-set and immunoglobulin domain containing 1)
- Trim50 (tripartite motif-containing 50)
- Rag2 (recombination activating gene 2)
- Spdef (SAM pointed domain containing ets transcription factor)
- Gkn2 (gastrokine 2)
- Pdx1 (pancreatic and duodenal homeobox 1)
- Fut7 (fucosyltransferase 7)
- Ocln (occludin)
- Neurog3 (neurogenin 3)
- Sst (somatostatin)
- Inha (inhibin alpha)
- Atp4b (ATPase, H+/K+ exchanging, beta polypeptide)
- Gast (gastrin)
- Slc9a1 (solute carrier family 9 (sodium/hydrogen exchanger), member 1)
- Kitl (kit ligand)
- Hhip (Hedgehog-interacting protein)
- Mcoln1 (mucolipin 1)
- A4gnt (alpha-1,4-N-acetylglucosaminyltransferase)
- Ezr (ezrin)
- Fgf10 (fibroblast growth factor 10)
- Grhl3 (grainyhead like transcription factor 3)
- Smad1 (SMAD family member 1)
- Kcnq1 (potassium voltage-gated channel, subfamily Q, member 1)
- Smad4 (SMAD family member 4)
- Gpx7 (glutathione peroxidase 7)
- Gdf11 (growth differentiation factor 11)
- Slc9a4 (solute carrier family 9 (sodium/hydrogen exchanger), member 4)
- Sytl2 (synaptotagmin-like 2)
- Agr2 (anterior gradient 2)
- Tff1 (trefoil factor 1)

Phenotype: abnormal stomach wall morphology
any structural anomaly of the layered structure that makes up the stomach, consisting of a serous coat, a muscular coat, a mucous membrane, and other tissue layers in between
Identifier: MP:0010783
Parent terms: is a abnormal stomach morphology
Child terms with annotated genes: abnormal stomach muscularis externa morphology (3); abnormal stomach mucosa morphology (74); abnormal stomach submucosa morphology (1)
